Disease: gaze palsy, familial horizontal, with progressive scoliosis, 2
Species: Homo sapiens
Database: GenCC gene-disease validity submissions
Identifier: MONDO:0054602

Genes (1):
- DCC (DCC netrin 1 receptor): limited (autosomal recessive, Ambry Genetics); strong (autosomal recessive, G2P) PMID:28250456; strong (autosomal recessive, PanelApp Australia) PMID:28250456 PMID:33141514
